GO term: tRNA wobble guanine modification
Species: Caenorhabditis elegans
Database: Gene Ontology annotations
Description: The process in which a guanine at position 34 of a tRNA is post-transcriptionally modified. The wobble nucleoside of the tRNA sequence  (position 34) corresponds to the first position of the anticodon.
Identifier: GO:0002099
Parent terms: is a tRNA wobble base modification
Aspect: biological process
Evidence codes: IBA biological aspect of ancestor; IEA electronic annotation

Genes annotated directly (3):
- tgt-2 (Queuine tRNA-ribosyltransferase accessory subunit 2): involved in, IEA
- F13G3.6 (Glycosyltransferase 2-like domain-containing protein): involved in, IBA
- tgt-1 (Queuine tRNA-ribosyltransferase catalytic subunit): involved in, IEA
